Organism: Homo sapiens
Source: DGIdb

Targets (8):
- CYP2C9 (cytochrome P450 family 2 subfamily C member 9): FDA, PharmGKB
- FGFR4 (fibroblast growth factor receptor 4): inhibitor; ChEMBL, GuideToPharmacology
- FGFR2 (fibroblast growth factor receptor 2): inhibitor; CIViC, ChEMBL, GuideToPharmacology, JAX-CKB, OncoKB, PharmGKB
- KDR (kinase insert domain receptor): inhibitor; GuideToPharmacology
- PTEN (phosphatase and tensin homolog): JAX-CKB
- FGFR3 (fibroblast growth factor receptor 3): inhibitor; CIViC, ChEMBL, GuideToPharmacology, JAX-CKB, OncoKB, PharmGKB
- PIK3CA (phosphatidylinositol-4,5-bisphosphate 3-kinase catalytic subunit alpha): JAX-CKB
- FGFR1 (fibroblast growth factor receptor 1): inhibitor; ChEMBL, GuideToPharmacology, JAX-CKB, OncoKB, TTD

Compound: ERDAFITINIB
